# polyarteritis nodosa

Organism: Homo sapiens
Source: GenCC gene-disease validity submissions

Genes (1):
- ADA2 (adenosine deaminase 2): moderate (autosomal recessive, Genomics England PanelApp)

Identifier: MONDO:0019170
